BARX2 (BARX homeobox 2)
Homo sapiens, ChEA3 tissue library, prostate

Content: genes co-expressed with the factor in samples of this tissue

Co-expressed genes (300):
ATP6V0A4, FOXI1, RP11-451F20.1, GPRC6A, ATP6V1G3, SBK2, PLSCR5, ASCL4, DMRT2, BRINP2, RP11-420K14.2, KRTAP5-8, RP5-831C21.1, ATP6V0D2, FMO1, FRMD7, RP11-420O16.2, CYP3A7, ATP6V1B1, ATP6V1C2, GRB14, PCDH8P1, KERA, PYY, CRYBG2,
LGALS3, FBN3, RP11-109N23.6, DSG4, TENT5B, ASCL3, RP11-321E2.10, RP11-420K14.3, MAG, LEUTX, PLEKHG5, RP11-432M8.17, OVOL3, NYNRIN, INAVA, SOSTDC1, ZNF521, PLXNA2, PPL, FGF16, GRHL3, RIPK4, KLF5, NECTIN1, TRIM29,
HPDL, RBP1, TNMD, RP11-432M8.11, IGSF9, PRAMEF4, RAPGEFL1, FUT3, GLRA2, STK32A, SLC4A11, PLCH2, SOX7, HSFY4P, NEURL1, LYPLA2, GJB3, HOXC11, WNT6, PHF13, CNKSR1, IFNLR1, RP13-104F24.3, KRT4, SEMA3F,
LY6D, BCAR3, RP11-321E2.13, ANO9, TRIP6, LPAR5, TNFRSF25, KRT9, H2BW2, KHDC1P1, PKP2, KRT17P2, ADM, PRSS30P, ITGB4, RNF19B, HR, LL0XNC01-240C2.1, ST14, MMP10, FOXQ1, KRT17P1, TTC22, IRF6, ZNF750,
APOBEC3A, DUSP7, KRT17P3, PLCD3, CLCA4, ALS2CL, DUOXA1, MEX3A, PCDH1, FANK1, GRB7, EZR, ECM1, OXGR1, GABRP, IGKV3D-7, TMEM51, NR1D1, ATP5F1AP8, MUC21, NECTIN4, GCSAM, DENND2C, WRAP73, B3GNT3,
CASP14, BSND, VGLL1, CCNO, OLIG3, LUZP1, FGFR2, GJB4, KIT, NIPAL4, TNS4, GDPD3, ADM5, PLEKHN1, TMC7, SYT8, MYZAP, RNASE7, SH3GLB1, EPS8L1, KRT79, AKIRIN2, SMCO2, CCKBR, PAK5,
WLS, JUP, ABLIM1, ZBTB17, SLC47A2, MCIDAS, EPHA1, FBLIM1, UNC13D, PAK6, SYK, RP11-314N13.10, ADGRF4, ADAM8, TGM5, C6orf141, DHRS9, MAP3K6, TFAP2A, TACSTD2, TTC9, PRICKLE1, RP11-63E5.1, DSCR4, BCL10,
LYPD1, ARHGAP27, TSPAN6, SLC9A1, TRAF6, ZNF736P9Y, SGPP2, GRHL1, KRT13, PLCB3, SH3RF2, DTX4, IGSF3, RP11-561N12.5, PPP4R1L, IFFO2, CALHM3, AL590762.7, GGT6, GSTP1, FOXN1, KDM1A, LINGO2, RCC2, TLE4,
LPCAT4, CCNJ, C1orf159, BLCAP, GPR87, PCDH15, IFNWP2, LRRC8C, GALNT3, IER5, CXCL17, CTD-2545M3.6, RP11-757F18.3, GALNT5, RP11-404P21.8, RP4-633I8.3, PPP1R13L, TEAD2, SERINC2, ACP7, ATXN7L3, CDKAL1, TMPRSS4, TGM1, ZNF219,
DUSP5, FER1L4, FSCN1, SLC30A3, TAC3, GTF2IRD1, TFCP2L1, CCNL2, MAB21L4, KRT15, RP11-496H15.2, C10orf55, ADORA2B, EPHX3, HAS2, MIB2, MACC1, PLEKHM2, MOB3C, CPLX4, KRT16P3, THBD, ARHGEF10L, WASF2, CLCF1,
ADAMTS18, KRT5, PTPRU, MST1R, NET1, ELF4, PRSS8, AMBN, FOXI2, INSRR, PSTPIP2, CYP2D8P, DPH2, KLK10, RP4-657E11.10, TNK1, SLC20A2, APOBEC3G, PLAAT2, ACAP3, ATP13A2, MAP3K9, RARG, SRPX2, PARD3,
PERP, RP11-5P18.1, ZC3H12A, DCAF4, TMEM185A, F11R, RP11-927P21.5, TMA16P2, OR3A2, ACTG1P20, MUL1, RP11-275F13.3, ELF3, SDCBP2, RP11-487E1.2, HSFX1, B3GNT8, SPINT1, TSEN15P2, MOV10, ARL4C, CELA2A, MDFI, MYH16, PLEKHG3
